Disease: osteogenesis imperfecta type 4
Species: Danio rerio
Database: Alliance of Genome Resources disease annotations
Description: An osteogenesis imperfecta that is characterized by bone fragility and normal sclerae and has material basis in dominantly inherited mutations in the COL1A1 gene on chromosome 17q21.33 or the COL1A2 gene on chromosome 7q21.3.
Identifier: DOID:0110340
Synonyms: OI4; OI, type IV; osteogenesis imperfecta type IV; osteogenesis imperfecta with normal sclera; osteogenesis imperfecta with normal sclerae
Parent terms: is a autosomal dominant disease; is a osteogenesis imperfecta
Evidence codes: IEA electronic annotation

Associated genes (3):
- col1a2 (collagen, type I, alpha 2): implicated via orthology, IEA based on COL1A2 (Hsa)
- col1a1b (collagen, type I, alpha 1b): implicated via orthology, IEA based on COL1A1 (Hsa), Col1a1 (Mmu)
- col1a1a (collagen, type I, alpha 1a): implicated via orthology, IEA based on COL1A1 (Hsa), Col1a1 (Mmu)
